Organism: Drosophila melanogaster
Source: Gene Ontology annotations
Aspect: biological process
Evidence codes: IEA electronic annotation

Genes annotated directly (1):
- Smox (Smad on X): involved in, IEA

Further genes annotated to more specific terms (221):
garz, Vang, conv, Arpc5, Src64B, DAAM, Rack1, Rho1, p38b, pasi2, mora, nrv2, Ras85D, Thor, tmod, qua, chic, gig, Nup44A, Abp1, Cad99C, tap, bru1, Gasp, sNPF,
chico, babo, Btk, Lamtor4, Lar, ft, Cht6, dsh, fliI, cora, spas, Sos, Pten, sals, raptor, AQP, Gcn2, atl, rib, CG43737, IRSp53, GMF, Nup93-1, zip, Liprin-alpha,
CG7423, Rheb, AMPKalpha, foxo, Rac1, CG1227, spict, mbt, deltaCOP, Egfr, Cht5, Nprl3, Alk, cpa, grh, sqh, Naa80, CG32066, wus, WASp, S6k, tnc, ds, CG10738, Pdk1,
CG4230, Ilp2, Nipped-B, Seipin, stan, ninaC, Wnt5, Phm, obst-A, path, daw, ssh, Cdc42, Best1, Cortactin, Tctp, Lst8, Nach, btl, pck, Gli, Wnk, pico, raw, CG6891,
CadN, Fmr1, crok, bif, Rbf, Pi3K21B, Hr51, Pi3K92E, Svil, dpy, Whamy, sinu, flr, RhoGAPp190, RhoGAP1A, Nprl2, Abl, kuz, Lasp, lic, ksr, cpb, spoon, Vrp1, MAPk-Ak2,
Nup62, gammaCOP, emp, gt, serp, Cad96Ca, Akt, PsGEF, mwh, stg, Atx2, crim, Girdin, dia, dpp, Pvf2, cold, sano, CG10177, CG31715, HSPC300, hppy, rictor, RhoGAP92B, pbl,
Sema1a, Tsc1, Pvr, Cht2, ttk, LamC, kkv, Cyfip, mTor, mir-bft, knk, trbl, Osi17, gek, Stacl, Pvf3, rtv, bark, Ythdf, btsz, nw, p38a, conu, mv, rl,
Myb, InR, EcR, CG9288, mio, Actbeta, Mcr, Myt1, Iml1, twf, Desat1, Cip4, Fas2, Atpalpha, icln, kune, mmy, fz, Mekk1, nwk, Erk7, Mmp1, shot, Myc, drk,
Kank, Chc, Pal1, p115, smp-30, verm, Sec24CD, mav, vari, Nrg, myo, Madm, pasi1, RasGAP1, Gel, pk, Lac, dop, Nrx-IV, fj, Grasp65

GO term: regulation of anatomical structure size
Any process that modulates the size of an anatomical structure.
Identifier: GO:0090066
Parent terms: is a regulation of biological quality
Child terms with annotated genes: regulation of cellular component size (154); regulation of tube size (58); regulation of imaginal disc-derived wing size (14)
